Organism: Mus musculus
Source: MSigDB 2026.2.Mm, GO biological process

Members (14):
- Trappc2l (trafficking protein particle complex 2L)
- Trappc2 (trafficking protein particle complex 2)
- Rufy1 (RUN and FYVE domain containing 1)
- Snx1 (sorting nexin 1)
- Rab4b (RAB4B, member RAS oncogene family)
- Trappc10 (trafficking protein particle complex 10)
- Stx5a (syntaxin 5A)
- Ehd3 (EH-domain containing 3)
- Arl8b (ADP-ribosylation factor-like 8B)
- Bltp3b (bridge-like lipid transfer protein family member 3B)
- Rbsn (rabenosyn, RAB effector)
- Snx8 (sorting nexin 8)
- Rab14 (RAB14, member RAS oncogene family)
- Trappc9 (trafficking protein particle complex 9)

Set: GOBP_EARLY_ENDOSOME_TO_GOLGI_TRANSPORT
early endosome to Golgi transport
Exact source: GO:0034498
